Organism: Homo sapiens
Source: ChEA3 tissue library, heart
Content: genes co-expressed with the factor in samples of this tissue

Co-expressed genes (300):
HSPA14, MTERF1, ZNF433, SIAH1, OBI1, ERCC8, ALG10, ZNF778, CLUHP3, WDR89, USP10, ZSCAN32, THAP9, NARS2, DET1, ZNF816, THUMPD3, ZKSCAN7, EDRF1, NOL10, SENP8, ANKRD18EP, ZNF701, RP5-1021I20.4, CENPN,
SETMAR, ZNF322, ELOA, PARG, CSNK2A1, OSGEPL1, CIBAR1, RBM4B, CDC14A, CCDC150P1, ZRANB1, SHQ1, METTL17, TLCD4-RWDD3, DCP1A, ZNF140, MRPS31P5, ZNF845, ZNF154, CREB1, ANKEF1, EIF4ENIF1, C5orf34, IFT70B, ZNF718,
MED6, HAUS2, SUZ12P1, DONSON, LRRC37BP1, STAM, CERS6, TNFRSF13C, PRR4, ZNF267, ZNF550, PARGP1, FAM86B1, IFT38, LRRC8B, TCTN2, POLR1E, ZNF22, BMS1, WARS2, PDPR, RCL1, ZC3H12B, CTD-2116N17.1, ZNF518A,
IFT70A, ZBTB35, ST7, ERVMER34-1, ZC3H10, ZFAT, ZNF232, EAF1, CASP8AP2, BPHL, NFATC3, CTD-2331H12.8, RPP38, INTS12, PEX1, BRI3BP, IK, PDPK1, API5, USP3, CHRNA5, MCPH1, HNRNPA1L2, PRIM2, WRN,
RP11-15H20.8, FAM216A, GANC, SMAD1, JRK, ZNF625, ZNF529, SAXO2, GCSHP5, RCAN3, HEATR3, ZNF337, KIF27, ERVK3-1, AFG3L1P, GPR61, VDAC1P8, APOBEC3F, SMIM8, RBFA, C21orf91, AP4B1, CCDC148, ZNF761, CSNK1G1,
MYB, SUGT1, SDHAP1, ZNF629, ABCB4, ZNF549, CCT6A3P, ZNF19, XX-CR54.1, AGAP4, SUV39H1, TAOK1, POLR1HASP, MOSMO, ING5, SLC30A5, ATP6AP1L, TMEM128, MRPS31P4, FBXO25, ACVR2A, GTF2IP12, ZNF876P, KDM4D, ZNF304,
KLRA1P, GFOD3P, LINC00680, OIP5, NBPF1, RP11-504P24.3, ZNF57, ZNF273, TIRAP, RAB40A, RP11-27I1.4, ZNF23, CHTOP, ZNF137P, RP11-113D6.10, SSPN, SORD2P, TPH1, IQCH, PRPF18, RP3-461F17.3, DMAC2L, DYRK2, C1QTNF3-AMACR, ZNF28,
DNAAF4, ZNF578, GPN1, EXO5, ZNRF2P2, RPL23AP2, ZNF512, MRPS31, AC007875.2, ROCK1, BMS1P4, FAM86C1P, SLC71A3P, YTHDF3, CCDC13, TRIM17, MLEC, BBS12, RP11-345P4.6, AMZ1, SLC35F4, ZNF174, ZKSCAN2, HAPSTR1, PDXDC1,
GTF2IP20, RAD52, TPTE2P2, FLVCR2, HDX, KHDRBS2, DGCR5, KCTD14, NUDT3, C14orf93, SLC24A4, BMS1P2, RP11-98J23.2, PIGBOS1, RP11-815J4.6, AP000350.6, PSMD7, FUT4, LRRC37A6P, OVOS2P, GUSBP1, RP11-1277A3.2, DYNAP, FABP7, TIMM23B,
FAM135B, BAALC, PAX9, POLR1H, ITPRID1, TPTE2P6, IQANK1, KIF9, SNAPC5, ALOX12P2, FAM86B3P, SNX18P3, KDM8, RP11-303G3.6, HLA-L, SLC50A1, SLX4, UBXN8, MAL2, SCN1A, LRRC74BNL, SYNE4, GLUD1P3, RP11-453E17.3, RNF2,
CTD-2666L21.1, HAUS5, RP1-274L7.4, SCAMP1, ALX3, KIZ, RP11-96A1.4, IQUB, RP11-113C12.4, NKAPP1, CC2D2B, KCNN2, ZNF883, STRIP1, RIOX1, SYNJ2BP-COX16, RP11-646I6.3, MTRF1L, TRAF3IP3, RP11-507M3.1, PA2G4, SUGT1P2, FAM91A1, GUCY2C, RP11-231I13.2,
RP11-206L10.8, PDXDC2P, IGSF22, EFR3B, CHST6, MED27, TBCE, CCDC32, FAM86EP, AC092835.2, RP11-1023L17.1, KIF28P, RP11-295P9.13, DHX57, SERGEF, ARIH2, RP11-611O2.3, LAP3, WDR77, SLC25A51, PRKAB1, MYADM, ENPP7P1, LRRC37A15P, GRM3

Transcription factor: ZNF256 (zinc finger protein 256)
